Gene set: Alcohol Withdrawal Seizures
Species: Homo sapiens
Database: Harmonizome dataset HuGE Navigator Gene-Phenotype Associations
Set type: phenotype
Association: gene-phenotype associations by automated GWAS curation
Measurement: genetic association by text-mining

Genes (13):
ADH4, APOE, CNR1, DRD2, DRD3, GRIK3, GRIN1, GRM7, GRM8, MPDZ, MTHFR, SLC29A1, SLC6A3
